Organism: Rattus norvegicus
Source: Rat Genome Database disease ontology annotations
Evidence codes: ISO sequence orthology

Genes annotated directly (1):
- Spta1 (spectrin, alpha, erythrocytic 1): ISO from CTD; ISO from OMIM; ISO from ClinVar PMID:15384986

Disease: Elliptocytosis 2
Identifier: DOID:9000941
Synonyms: EL2; Elliptocytosis, Rhesus-Unlinked Type
Parent terms: is a hereditary elliptocytosis
